ISOKAEMPFERIDE
Homo sapiens, Probes & Drugs

Targets (11):
- XDH (xanthine dehydrogenase): biochemical pActivity 8.4
- DYRK1A (dual specificity tyrosine phosphorylation regulated kinase 1A): biochemical pActivity 5.37
- FFP: biochemical pActivity 4.05
- CYP3A4 (cytochrome P450 family 3 subfamily A member 4): biochemical pActivity 4.44
- APEX1 (apurinic/apyrimidinic endodeoxyribonuclease 1): biochemical pActivity 5.55
- POLB (DNA polymerase beta): biochemical pActivity 5.5
- MCL1 (MCL1 apoptosis regulator, BCL2 family member): cellular pActivity 5.27
- POLH (DNA polymerase eta): biochemical pActivity 4.79
- RECQL (RecQ like helicase): biochemical pActivity 4.85
- CYP2D6 (cytochrome P450 family 2 subfamily D member 6 (gene/pseudogene)): biochemical pActivity 5.33
- KDM4E (lysine demethylase 4E): biochemical pActivity 4.4
